HMDB Metabolites of Enzymes
Organism: Homo sapiens
Source: Harmonizome
Biomolecular interactions between metabolites and proteins, such as processing enzymes, curated from literature

## Tetracosatetraenoyl CoA
Genes: FASN

## Hypotaurine
An aminosulfinic acid comprising ethylamine having the sulfo group at the 2-position. (Chemical Entities of Biological Interest Ontology, CHEBI_16668)
Genes: ADO, CSAD, GAD1, GAD2

## Sulfamethizole
Genes: CYP2C9

## Cinoxacin
Genes: SLC22A6

## Chlormerodrin
Urea in which one of the hydrogens is substituted by a 3-chloromercury-2-methoxyprop-1-yl group. It was formerly used as a diuretic, but more potent and less toxic drugs are now available. Its radiolabelled ((197)Hg, (203)Hg) forms were used in diagnostic aids in renal imaging and brain scans. (Chemical Entities of Biological Interest Ontology, CHEBI_59445)
Genes: ALDH5A1, SLC12A1

## LysoPE(20:4(8Z,11Z,14Z,17Z)/0:0)
Genes: ENPP2

## N-Acetylgalactosamine 4-sulphate
Genes: HYAL1, HYAL2, HYAL3, HYAL4, SPAM1

## Lycopene
An acyclic carotene commonly obtained from tomatoes and other red fruits. (Chemical Entities of Biological Interest Ontology, CHEBI_15948)
Genes: BCO2

## 4-Imidazolone-5-propionic acid
Genes: AMDHD1, UROC1

## 5'-Deoxy-5-fluorocytidine
A N-glycosyl compound that has formula C9H12FN3O4. (Chemical Entities of Biological Interest Ontology, CHEBI_80627)
Genes: CDA, CES1, CES2

## Carbachol
An ammonium salt that has formula C6H15N2O2.Cl. (Chemical Entities of Biological Interest Ontology, CHEBI_3385)
Genes: CHRM1, CHRM2, CHRNA2, PLA2G4A

## Loratadine
Genes: CYP2C19, CYP2D6, CYP3A4, HRH1

## (S)-2-Acetolactate
Genes: HACL2

## Guanethidine
Genes: CYP3A4, SLC6A2

## Lamivudine
Genes: ABCC1, ABCG2, SLC22A6

## 11b-PGF2a
Genes: AKR1C3

## Fenofibrate
A chlorobenzophenone that is (4-chlorophenyl)(phenyl)methanone substituted by a [2-methyl-1-oxo-1-(propan-2-yloxy)propan-2-yl]oxy group at position 1 on the phenyl ring. (Chemical Entities of Biological Interest Ontology, CHEBI_5001)
Genes: CYP2C8, CYP2C9, CYP3A4, MMP20, PPARA

## Amcinonide
A corticosteroid that has formula C28H35FO7. (Chemical Entities of Biological Interest Ontology, CHEBI_31199)
Genes: ANXA1

## Fomepizole
A member of the class of pyrazoles that is 1H-pyrazole substituted by a methyl group at position 4. (Chemical Entities of Biological Interest Ontology, CHEBI_5141)
Genes: ADH1A, ADH1B, ADH1C, CAT, CYP2A6, CYP2E1

## S-(3-Methylbutanoyl)-dihydrolipoamide-E
Genes: BCKDHA, BCKDHB, DBT

## 5-Aminolevulinic acid
The simplest delta-amino acid in which the hydrogens at the gamma position are replaced by an oxo group. (Chemical Entities of Biological Interest Ontology, CHEBI_17549)
Genes: ALAD, ALAS1, ALAS2

## 7a,12a-Dihydroxy-cholestene-3-one
Genes: AKR1D1, CYP8B1, SRD5A1, SRD5A2

## DL-Glutamate
Genes: GOT1, GOT2

## 16a-Hydroxyestrone
Genes: HSD17B1, HSD17B2, HSD17B7, HSD17B8

## N1-(5-Phospho-a-D-ribosyl)-5,6-dimethylbenzimidazole
Genes: PHPT1

## Cycrimine
Genes: CHRM1

## 12-Keto-tetrahydro-leukotriene B4
Genes: CYP4F2, CYP4F3, LTA4H

## Desvenlafaxine
Genes: CYP3A4, SLC6A2, SLC6A4

## Anisindione
Genes: GGCX

## Lipoyl-AMP
A purine ribonucleoside 5'-monophosphate having adenine as the nucleobase and a lipoyl group attached to one of the phosphate OH groups. (Chemical Entities of Biological Interest Ontology, CHEBI_55451)
Genes: LIPT1

